forebrain development
Bos taurus, Gene Ontology annotations

The process whose specific outcome is the progression of the forebrain over time, from its formation to the mature structure. The forebrain is the anterior of the three primary divisions of the developing chordate brain or the corresponding part of the adult brain (in vertebrates, includes especially the cerebral hemispheres, the thalamus, and the hypothalamus and especially in higher vertebrates is the main control center for sensory and associative information processing, visceral functions, and voluntary motor functions).

Identifier: GO:0030900
Synonyms: prosencephalon development
Parent terms: is a animal gross anatomical part developmental process; part of brain development
Child terms with annotated genes: diencephalon development (15); telencephalon development (67); limbic system development (21); cell proliferation in forebrain (8); forebrain regionalization (3); forebrain generation of neurons (19); forebrain cell migration (16); forebrain morphogenesis (2)
Aspect: biological process
Evidence codes: IBA biological aspect of ancestor; IEA electronic annotation; ISS sequence or structural similarity

Genes annotated directly (5):
- DRAXIN (dorsal inhibitory axon guidance protein): involved in, ISS; IBA; IEA
- GPR161 (G protein-coupled receptor 161): involved in, ISS
- NEUROG1 (neurogenin 1): involved in, IBA
- NEUROG2 (neurogenin 2): involved in, IBA
- PAX6 (paired box 6): involved in, IBA

Genes annotated directly: involved in, IEA (5):
- A0AAA9SKG6
- HESX1 (HESX homeobox 1)
- NOG (noggin)
- RAC1 (Rac family small GTPase 1)
- VAX2 (ventral anterior homeobox 2)

Complexes and other annotated entities (2):
- sRNA (ENSBTAG00000053796.1): involved in, IEA
- sRNA (ENSBTAG00000051143.1): involved in, IEA

Further genes annotated to more specific terms (89):
- A0AAF6YHR7
- ADGRG1 (adhesion G protein-coupled receptor G1)
- AKIRIN2 (akirin 2)
- AKNA (AT-hook transcription factor)
- AQP1 (aquaporin 1)
- ASCL1 (achaete-scute family bHLH transcription factor 1)
- BLOC1S2 (biogenesis of lysosomal organelles complex 1 subunit 2)
- BLOC1S6 (biogenesis of lysosomal organelles complex 1 subunit 6)
- C1H21orf91 (chromosome 1 C21orf91 homolog)
- C5H12orf57 (chromosome 5 C12orf57 homolog)
- CDK5R1 (cyclin dependent kinase 5 regulatory subunit 1)
- CHD5 (chromodomain helicase DNA binding protein 5)
- CNTNAP2 (contactin associated protein 2)
- COL3A1 (collagen type III alpha 1 chain)
- CSF1R (colony stimulating factor 1 receptor)
- DAB2IP (DAB2 interacting protein)
- DCT (dopachrome tautomerase)
- DIXDC1 (DIX domain containing 1)
- EFHC1 (EF-hand domain containing 1)
- EPHB2 (EPH receptor B2)
- FAT4 (FAT atypical cadherin 4)
- FEZF1 (FEZ family zinc finger 1)
- FOXB1 (forkhead box B1)
- FUT1 (fucosyltransferase 1)
- FXR1 (FMR1 autosomal homolog 1)
- GSK3B (glycogen synthase kinase 3 beta)
- GSX2 (GS homeobox 2)
- HES1 (hes family bHLH transcription factor 1)
- HTR6 (5-hydroxytryptamine receptor 6)
- INHBA (inhibin subunit beta A)
- KIF14 (kinesin family member 14)
- KIF26A (kinesin family member 26A)
- LAMB1 (laminin subunit beta 1)
- LHX6 (LIM homeobox 6)
- LHX8 (LIM homeobox 8)
- LRRK2 (leucine rich repeat kinase 2)
- MBOAT7 (membrane bound O-acyltransferase domain containing 7)
- MCPH1 (microcephalin 1)
- METTL14 (methyltransferase 14, N6-adenosine-methyltransferase non-catalytic subunit)
- MGARP (mitochondria localized glutamic acid rich protein)
- NARS1 (asparaginyl-tRNA synthetase 1)
- NCAPG2 (non-SMC condensin II complex subunit G2)
- NDE1 (nudE neurodevelopment protein 1)
- NDEL1 (nudE neurodevelopment protein 1 like 1)
- NEUROD1 (neuronal differentiation 1)
- NFIB (nuclear factor I B)
- NKX2-6 (NK2 homeobox 6)
- NPY (neuropeptide Y)
- NRP2 (neuropilin 2)
- NTRK2 (neurotrophic receptor tyrosine kinase 2)
- NUMB (NUMB endocytic adaptor protein)
- NUMBL (NUMB like endocytic adaptor protein)
- PAFAH1B1 (platelet activating factor acetylhydrolase 1b regulatory subunit 1)
- PCM1 (pericentriolar material 1)
- PLXNA1 (plexin A1)
- PLXNA3 (plexin A3)
- PLXNA4 (plexin A4)
- PROP1 (PROP paired-like homeobox 1)
- PROX1 (prospero homeobox 1)
- RAB3GAP1 (RAB3 GTPase activating protein catalytic subunit 1)
- RAPGEF2 (Rap guanine nucleotide exchange factor 2)
- RELN (reelin)
- ROBO2 (roundabout guidance receptor 2)
- RTN4 (reticulon 4)
- RTN4RL1 (reticulon 4 receptor like 1)
- SALL1 (spalt like transcription factor 1)
- SALL3 (spalt like transcription factor 3)
- SCT (secretin)
- SEMA3E (semaphorin 3E)
- SEMA6B (semaphorin 6B)
- SIN3A (SIN3 transcription regulator family member A)
- SIX3 (SIX homeobox 3)
- SLIT2 (slit guidance ligand 2)
- SMC2 (structural maintenance of chromosomes 2)
- SMC4 (structural maintenance of chromosomes 4)
- SMO (smoothened, frizzled class receptor)
- SRGAP2 (SLIT-ROBO Rho GTPase activating protein 2)
- SUN2 (Sad1 and UNC84 domain containing 2)
- TBR1 (T-box brain transcription factor 1)
- TMEM108 (transmembrane protein 108)
- TRAPPC9 (trafficking protein particle complex subunit 9)
- TSKU (tsukushi, small leucine rich proteoglycan)
- TUBA1A (tubulin, alpha 1a)
- UQCRQ (ubiquinol-cytochrome c reductase complex III subunit VII)
- WDR62 (WD repeat domain 62)
- WNT2B (Wnt family member 2B)
- WNT5A (Wnt family member 5A)
- WNT7B (Wnt family member 7B)
- ZDHHC16 (zinc finger DHHC-type palmitoyltransferase 16)
